Organism: Saccharomyces cerevisiae S288C
Source: Gene Ontology annotations
Aspect: molecular function
Evidence codes: IBA biological aspect of ancestor; IEA electronic annotation; IMP mutant phenotype; RCA reviewed computational analysis

Genes annotated directly (1):
- ERG13: enables, IMP (part of ergosterol biosynthetic process; has input acetoacetyl-CoA(4-); has output (3S)-3-hydroxy-3-methylglutaryl-CoA(5-)) PMID:12702274; IMP PMID:6148937; IEA; IBA; 3 more

GO term: hydroxymethylglutaryl-CoA synthase activity
Catalysis of the reaction: acetoacetyl-CoA + acetyl-CoA + H2O = (S)-3-hydroxy-3-methylglutaryl-CoA + CoA + H+.
Identifier: GO:0004421
Parent terms: is a acyltransferase activity, acyl groups converted into alkyl on transfer
